GO term: structural constituent of chromatin
Species: Candida dubliniensis CD36
Database: Gene Ontology annotations
Description: The action of a molecule that contributes to the structural integrity of chromatin.
Identifier: GO:0030527
Parent terms: is a structural molecule activity
Aspect: molecular function
Evidence codes: IEA electronic annotation

Genes annotated directly: enables, IEA (12):
- HHF1 (histone)
- CSE4 (centromeric DNA-binding histone H3-like protein)
- HHT21 (Hht21p)
- HTA2 (histone H2A)
- HHO1 (histone)
- HHT2 (histone)
- CD36_03940 (uncharacterized protein)
- HTB1 (histone H2B)
- HHF22 (histone)
- HHT1 (Hht1p)
- HTA1 (Hta1p)
- HTA3 (histone H2AZ)
